Organism: Macaca mulatta
Source: Gene Ontology annotations
Aspect: molecular function
Evidence codes: IBA biological aspect of ancestor; IEA electronic annotation

Genes annotated directly (4):
- ITPRIP (inositol 1,4,5-trisphosphate receptor interacting protein): enables, IBA; IEA
- SPRY4 (sprouty RTK signaling antagonist 4): enables, IBA; IEA
- PRKRIP1 (PRKR interacting protein 1): enables, IEA; IBA
- SH3BP5 (SH3 domain binding protein 5): enables, IEA; IBA

Genes annotated directly: enables, IEA (22):
AKT1S1, ANKLE2, CAMK2N1, CAMK2N2, CDKN1B, DEPTOR, DNAJC3, DUS2, GPRC5B, GSKIP, HEXIM1, MBIP, NCK1, NOLC1, NPM1, PARVA, QARS1, SMCR8, SOCS3, TRIB1, TRIB3, YWHAB

Genes annotated directly: enables, IBA (6):
- A0A1D5Q913
- CDKN1A
- PAK1IP1 (PAK1 interacting protein 1)
- SPRY2 (sprouty RTK signaling antagonist 2)
- SPRY3 (sprouty RTK signaling antagonist 3)
- SPRY1 (sprouty RTK signaling antagonist 1)

Further genes annotated to more specific terms (42):
- LOC709988
- PRKAR2A
- INCA1
- HYAL2 (hyaluronidase 2)
- DUSP22 (dual specificity phosphatase 22)
- MACROH2A1 (macroH2A.1 histone)
- ANKRD42 (ankyrin repeat domain 42)
- RACK1
- KAT2B (lysine acetyltransferase 2B)
- CDKN1C
- CEP43 (centrosomal protein 43)
- CDKN2C
- RPTOR (regulatory associated protein of MTOR complex 1)
- PRKAR2B
- CDKN2D
- SPRED2 (sprouty related EVH1 domain containing 2)
- CIT
- CASP3 (caspase 3)
- INKA1 (inka box actin regulator 1)
- PTPRC (protein tyrosine phosphatase receptor type C)
- HSPB1 (heat shock protein family B (small) member 1)
- PKIA
- IBTK
- PREX1 (phosphatidylinositol-3,4,5-trisphosphate dependent Rac exchange factor 1)
- F7HJH1
- PRKAR1A
- PRKAR1B
- PKIG
- HTRA2 (HtrA serine peptidase 2)
- HSPA5 (heat shock protein family A (Hsp70) member 5)
- LRP6 (LDL receptor related protein 6)
- PRKAG2
- PKIB
- PPEF2 (protein phosphatase with EF-hand domain 2)
- PREX2 (phosphatidylinositol-3,4,5-trisphosphate dependent Rac exchange factor 2)
- RAB13 (RAB13, member RAS oncogene family)
- SPRED1 (sprouty related EVH1 domain containing 1)
- PJA2 (praja ring finger ubiquitin ligase 2)
- HEXIM2 (HEXIM P-TEFb complex subunit 2)
- INKA2 (inka box actin regulator 2)
- PTPRB (protein tyrosine phosphatase receptor type B)
- CIB1 (calcium and integrin binding 1)

GO term: protein kinase inhibitor activity
Binds to and stops, prevents or reduces the activity of a protein kinase.
Identifier: GO:0004860
Parent terms: is a kinase inhibitor activity; is a protein kinase regulator activity
Child terms with annotated genes: protein serine/threonine kinase inhibitor activity (45); protein tyrosine kinase inhibitor activity (7)
